# cellular response to lipopolysaccharide

Organism: Danio rerio
Source: Gene Ontology annotations
Aspect: biological process
Evidence codes: IBA biological aspect of ancestor; IDA direct assay; IEA electronic annotation; IMP mutant phenotype

Any process that results in a change in state or activity of a cell (in terms of movement, secretion, enzyme production, gene expression, etc.) as a result of a lipopolysaccharide stimulus; lipopolysaccharide is a major component of the cell wall of gram-negative bacteria.

Genes annotated directly (9):
- il17d (interleukin 17d): acts upstream of or within, IDA PMID:16677828
- ldlra (low density lipoprotein receptor a): acts upstream of or within, IMP PMID:29187523
- psmb9a (proteasome 20S subunit beta 9a): acts upstream of or within, IDA PMID:31900206
- cxcl8a (C-X-C motif chemokine ligand 8a): involved in, IBA
- tet1 (tet methylcytosine dioxygenase 1): acts upstream of or within, IMP PMID:27418527
- il17c (interleukin 17c): acts upstream of or within, IDA PMID:16677828
- shpk (sedoheptulokinase): involved in, IEA
- tet3 (tet methylcytosine dioxygenase 3): acts upstream of or within, IMP PMID:27418527
- cxcl8b.1 (C-X-C motif chemokine ligand 8b, tandem duplicate 1): involved in, IBA

Further genes annotated to more specific terms (7):
- traf6 (TNF receptor-associated factor 6)
- irak3 (interleukin 1 receptor associated kinase 3)
- tlr4al (toll-like receptor 4a, like)
- acod1 (aconitate decarboxylase 1)
- tlr4ba (toll-like receptor 4b, duplicate a)
- tlr4bb (toll-like receptor 4b, duplicate b)
- irak1 (interleukin 1 receptor associated kinase 1)

Identifier: GO:0071222
Synonyms: cellular response to LPS
Parent terms: is a response to lipopolysaccharide; is a cellular response to molecule of bacterial origin; is a cellular response to lipid; is a cellular response to oxygen-containing compound
Child terms with annotated genes: lipopolysaccharide-mediated signaling pathway (6); tolerance induction to lipopolysaccharide (1)
